# positive regulation of synapse pruning

Organism: Caenorhabditis elegans
Source: Gene Ontology annotations
Aspect: biological process
Evidence codes: IGI genetic interaction; IMP mutant phenotype

Any process that activates or increases the frequency, rate or extent of synapse pruning.

Genes annotated directly (6):
- ric-7 (CRAL-TRIO domain-containing protein;DUF1336 domain-containing protein;uncharacterized protein): involved in, IMP (happens during nematode larval development; occurs in RME) PMID:26074078
- ced-3 (Cell death protein 3 subunit p17): involved in, IGI with gsnl-1 (happens during nematode larval development; occurs in RME) PMID:26074078; IMP (happens during nematode larval development; occurs in RME) PMID:26074078
- egl-1 (Programmed cell death activator egl-1): involved in, IMP (happens during nematode larval development; occurs in RME) PMID:26074078
- gsnl-1 (Gelsolin-like protein 1): involved in, IGI with ced-4 (happens during nematode larval development; occurs in RME) PMID:26074078; IGI with ced-9 (happens during nematode larval development; occurs in RME) PMID:26074078; IGI with ced-3 (happens during nematode larval development; occurs in RME) PMID:26074078; IMP (happens during nematode larval development; occurs in RME) PMID:26074078
- ced-9 (Apoptosis regulator ced-9): involved in, IGI with gsnl-1 (happens during nematode larval development; occurs in RME) PMID:26074078; IMP (happens during nematode larval development; occurs in RME) PMID:26074078
- ced-4 (Cell death protein 4): involved in, IGI with gsnl-1 (happens during nematode larval development; occurs in RME) PMID:26074078; IMP (happens during nematode larval development; occurs in RME) PMID:26074078

Identifier: GO:1905808
Synonyms: up regulation of synapse disassembly; up-regulation of synapse disassembly; upregulation of synapse disassembly
Parent terms: is a positive regulation of cellular component organization; is a regulation of synapse pruning
Regulates: positively regulates synapse pruning
